Signature: Leukemia_Toren05_133genes
Species: Homo sapiens
Database: GeneSigDB
Description: Table 1. Genes upregulated by more than fivefold in CD133+ CB and PB cells compared with CD133- cells The indicated fold changes represent the average of CB and PB.
Abbreviations: CB  cord blood; g  Georgantas [9]; i  Ivanova [2]; PB  peripheral blood; r  Ramalho [3].
Tissue: Leukemia
Study organism: Human
Platform: affy_U133A
Source paper: PMID 16140871, Table11

Genes (100):
- ADAM28 (ADAM metallopeptidase domain 28)
- AKR1C3 (aldo-keto reductase family 1 member C3)
- ALDH1A1 (aldehyde dehydrogenase 1 family member A1)
- ANGPT1 (angiopoietin 1)
- ANKRD6 (ankyrin repeat domain 6)
- ARHGAP22 (Rho GTPase activating protein 22)
- ATP9A (ATPase phospholipid transporting 9A)
- B4GALT6 (beta-1,4-galactosyltransferase 6)
- BAALC (BAALC binder of MAP3K1 and KLF4)
- BEX3 (brain expressed X-linked 3)
- BSPRY (B-box and SPRY domain containing)
- BTBD3 (BTB domain containing 3)
- CACNB2 (calcium voltage-gated channel auxiliary subunit beta 2)
- CCNB1IP1 (cyclin B1 interacting protein 1)
- CD34 (CD34 molecule)
- CLGN (calmegin)
- CPA3 (carboxypeptidase A3)
- CRHBP (corticotropin releasing hormone binding protein)
- CRYGD (crystallin gamma D)
- DDAH2 (DDAH family member 2, ADMA-independent)
- DNMT3B (DNA methyltransferase 3 beta)
- DPPA4 (developmental pluripotency associated 4)
- DPYSL3 (dihydropyrimidinase like 3)
- DSG2 (desmoglein 2)
- EFHC1 (EF-hand domain containing 1)
- EGFL7 (EGF like domain multiple 7)
- EHD2 (EH domain containing 2)
- ERG (ETS transcription factor ERG)
- EXTL2 (exostosin like glycosyltransferase 2)
- F2RL1 (F2R like trypsin receptor 1)
- FAM30A (family with sequence similarity 30 member A)
- FANCL (FA complementation group L)
- FBN1 (fibrillin 1)
- FHL1 (four and a half LIM domains 1)
- FLT3 (fms related receptor tyrosine kinase 3)
- FSTL1 (follistatin like 1)
- GATA2 (GATA binding protein 2)
- GNAI1 (G protein subunit alpha i1)
- GUCY1A1 (guanylate cyclase 1 soluble subunit alpha 1)
- HACD1 (3-hydroxyacyl-CoA dehydratase 1)
- HLF (HLF transcription factor, PAR bZIP family member)
- HMGA2 (high mobility group AT-hook 2)
- HOXA10 (homeobox A10)
- HOXA5 (homeobox A5)
- HOXA9 (homeobox A9)
- HSPB1 (heat shock protein family B (small) member 1)
- IGLL1 (immunoglobulin lambda like polypeptide 1)
- IL12RB2 (interleukin 12 receptor subunit beta 2)
- IL18 (interleukin 18)
- IMPDH2 (inosine monophosphate dehydrogenase 2)
- ISYNA1 (inositol-3-phosphate synthase 1)
- ITM2C (integral membrane protein 2C)
- JADE3 (jade family PHD finger 3)
- KIT (KIT proto-oncogene, receptor tyrosine kinase)
- KRT18 (keratin 18)
- LAPTM4B (lysosomal protein transmembrane 4 beta)
- MAP7 (microtubule associated protein 7)
- MDK (midkine)
- ME3 (malic enzyme 3)
- MEIS1 (Meis homeobox 1)
- MEST (mesoderm specific transcript)
- MLLT3 (MLLT3 super elongation complex subunit)
- MPL (MPL proto-oncogene, thrombopoietin receptor)
- MYB (MYB proto-oncogene, transcription factor)
- MYCN (MYCN proto-oncogene, bHLH transcription factor)
- MYH10 (myosin heavy chain 10)
- MYO5C (myosin VC)
- NAP1L3 (nucleosome assembly protein 1 like 3)
- NDN (necdin, MAGE family member)
- NPDC1 (neural proliferation, differentiation and control 1)
- NPR3 (natriuretic peptide receptor 3)
- NPTX2 (neuronal pentraxin 2)
- NREP (neuronal regeneration related protein)
- NRIP1 (nuclear receptor interacting protein 1)
- NUDT11 (nudix hydrolase 11)
- PAWR (pro-apoptotic WT1 regulator)
- PDZD2 (PDZ domain containing 2)
- PKD2 (polycystin 2, transient receptor potential cation channel)
- PLCB4 (phospholipase C beta 4)
- PLOD2 (procollagen-lysine,2-oxoglutarate 5-dioxygenase 2)
- PLS3 (plastin 3)
- PLSCR4 (phospholipid scramblase 4)
- POGLUT2 (protein O-glucosyltransferase 2)
- PROM1 (prominin 1)
- RBPMS (RNA binding protein, mRNA processing factor)
- SCHIP1 (schwannomin interacting protein 1)
- SELENOP (selenoprotein P)
- SERPINE2 (serpin family E member 2)
- SERPING1 (serpin family G member 1)
- SH3BP4 (SH3 domain binding protein 4)
- SOCS2 (suppressor of cytokine signaling 2)
- SPINK2 (serine peptidase inhibitor Kazal type 2)
- SSBP2 (single stranded DNA binding protein 2)
- SV2A (synaptic vesicle glycoprotein 2A)
- TARBP1 (tRNA guanosine 2 -O-methyltransferase TARBP1)
- TFPI (tissue factor pathway inhibitor)
- THSD1 (thrombospondin type 1 domain containing 1)
- TNFSF4 (TNF superfamily member 4)
- TRIP6 (thyroid hormone receptor interactor 6)
- TXNRD3 (thioredoxin reductase 3)
